Gene set: MP_SUBCAPSULAR_CATARACT
Species: Mus musculus
Database: MSigDB 2026.2.Mm, Mammalian Phenotype Ontology
Description: a lens opacity localized beneath the anterior or posterior lens capsule
Exact source: MP:0010251

Members (9):
Bmp4, Col4a1, Cryba2, Crybb2, Dmd, Loxl1, Rgn, Sh3pxd2b, Sparc
